Cell type: Stem cells, Ear
Species: Mus musculus
Database: singleCellBase
Papers: Defective Tmprss3-Associated Hair Cell Degeneration in Inner Ear Organoids
Tissue: Ear

Markers, PMID 31204303 (1):
- Pou5f1 (POU domain, class 5, transcription factor 1)
